# stratum corneum

Organism: Homo sapiens
Source: Harmonizome dataset TISSUES Text-mining Tissue Protein Expression Evidence Scores
Set type: tissue
Association: protein-tissue associations from automated text-mining of biomedical literature
Measurement: association by text-mining

The horny outer layer of the epidermis, consisting mainly of dead or peeling cells. (BRENDA Tissue and Enzyme Source Ontology, BTO_0000344)

Genes (301):
FLG, LORICRIN, IVL, CDSN, KLK7, KLK5, SPINK5, CASP14, DSG1, TGM1, GBA1, KRT10, KLK6, DSC1, ABCA12, SPINK6, SPINK9, CER1, TGM3, HACL2, KRT1, KLK14, DNASE1L2, STS, RNASE7,
CTSV, CTRL, LCE3B, TMEM79, ALOX12B, CST6, SCEL, AQP3, LCE3C, HAL, LCE1F, IL1A, ALOXE3, ESF1, KRT16, FLG2, CALML5, KRT9, KLK8, KLK13, UGCG, HRNR, LGMN, ST14, ASPRV1,
DSG3, CLDN1, NIPAL4, SPTLC2, ZMYM2, AATF, DEFB4A, KLK11, SMPD1, KLK1, GJB4, TCHH, LCE3D, SKIDA1, TSLP, TGM5, LCE3A, CERS1, KRT14, CLDN7, SPRR4, KRTDAP, ASAH1, CLDN4, PRSS8,
KLK12, LYPD2, S100A7, CTSL, TSPO, CSTA, BLMH, F2RL1, CAMP, DEFB127, IGF2-AS, ACP7, CTSD, PSAP, CERS3, KRT5, ALDH3A2, ELOVL4, LAP3, JUP, SLC27A4, EMP3, C21orf91, CCL27, SH3GLB2,
ANKK1, IL36R, KRTAP11-1, OCLN, GRHL3, KRT7, SPRR3, PPARD, IL31, LYZ, C5AR1, AQP10, KRT2, CCL17, MED6, PPARA, SCAND2P, DAND5, MS4A2, INS, SMPD2, MYG1, MAMDC4, ALB, CES1P1,
SMNDC1, ABHD14A, SPRR1B, FA2H, DSP, UBIAD1, SBK1, ACP3, CLEC6A, MARCHF6, CES1, RPTN, NSD3, TECR, DKKL1, DEFB103A, IL1B, ARSH, TRIM37, SSR1, PADI2, TNF, TMC8, PCNA, SLC24A5,
BTG3, DMKN, GJB3, EPN1, LPP, PADI3, DEFB1, AK2, ELANE, ELOVL1, DNASE1, DEFB103B, ADSL, HMGCS1, KLK15, SLPI, ELOVL3, CDH1, HMGCS2, KLK10, FGD1, KRT81, CD79A, EMILIN2, ICAM1,
SHC2, SPTLC3, KITLG, MMP1, NSDHL, CD44, HMGCR, TYR, PLA2G10, KLHL27, AHSA1, TP63, ABHD5, COASY, MYOM1, SLURP1, SPINT1, SUN1, TJP1, COL1A2, PLA2G15, DUSP16, GJA1, CERS6, CSN1S1,
LYNX1, GRIK4, KRT86, TMPRSS13, CHURC1, IL1RN, DSG4, FGF7, NR1H4, CCL14, HRAS, LOX, MLX, JAML, SERPINB7, CLK1, CTSE, RNASE1, RBM4, IL19, HBD, CTSG, DSC3, NOTCH1, ATP2A2,
RBMS1, LPIN2, THUMPD1, PLA2G2A, FURIN, TP53, TERT, GLB1, CRABP2, MTUS1, CAT, AP1M2, CARD17P, HGFAC, CABIN1, PI3, MMP9, AP2M1, PRODH, PPARG, CCL22, MEP1B, MEP1A, GGCT, FN1,
DNAH8, KLK4, NOB1, DBP, KRT15, CFB, XPC, SPTLC1, DNTT, DBI, EPHB6, EVPL, SUB1, ALOX15B, CSF2, ASAH2, COLEC12, PLA2G1B, TMC6, ALPG, ABCA7, ALPL, ALPP, CST4, NALF2,
SCD, CMAS, NSD2, SLC7A4, HBB, OGFR, ATP1A4, CBFA2T3, KRT75, SLC25A3, ATG12, TUBD1, OCM2, DGAT2, OCM, HRG, BCL11B, PRDM1, PTGER4, CAPNS1, CHL1, PRSS3, CARS1, HLA-C, ATG7,
ARHGEF1
